# glycoprotein metabolic process (GO:0009100)

Organism: Drosophila melanogaster
Source: FlyEnrichr library GO Biological Process 2018
Set type: genes annotated to a Gene Ontology biological process

Genes (28):
alpha-Man-Ia alpha-Man-Ib alpha-Man-Ic alpha-Man-IIa alpha-Man-IIb beta-Man beta4GalT7 CG10474 CG12715 CG12910 CG1827 CG3655 CG4372 CG9395 ENGase fdl GlcAT-P GlcAT-S Hexo1 LManI LManII LManIII LManIV LManV LManVI
ninaA Oga Pngl
